# distal tubule development

Organism: Canis lupus familiaris
Source: Gene Ontology annotations
Aspect: biological process
Evidence codes: IEA electronic annotation; ISS sequence or structural similarity

The process whose specific outcome is the progression of the distal tubule over time, from its formation to the mature structure. In mammals, the distal tubule is a nephron tubule that begins at the macula densa and extends to the connecting tubule.

Genes annotated directly (3):
- NOTCH1 (notch receptor 1): involved in, IEA
- TFAP2B (transcription factor AP-2 beta): involved in, IEA; ISS
- JAG1 (jagged canonical Notch ligand 1): involved in, IEA

Further genes annotated to more specific terms (5):
- CALB1 (calbindin 1)
- PAX8 (paired box 8)
- PKD2 (polycystin 2, transient receptor potential cation channel)
- POU3F3 (POU class 3 homeobox 3)
- WNK4 (WNK lysine deficient protein kinase 4)

Identifier: GO:0072017
Parent terms: is a nephron tubule development
Child terms with annotated genes: thick ascending limb development (1); distal convoluted tubule development (3); distal tubule morphogenesis (1); metanephric distal tubule development (4)
